# GTP-dependent protein binding

Organism: Arabidopsis thaliana
Source: Gene Ontology annotations
Aspect: molecular function
Evidence codes: IPI physical interaction

Binding to a protein or protein complex when at least one of the interacting partners is in the GTP-bound state.

Genes annotated directly (3):
- MYA2 (myosin 2): enables, IPI with ATFP8, RABC2A PMID:18703495
- ATFP8 (Ras-related small GTP-binding family protein): enables, IPI with MYA2 PMID:18703495
- RABC2A (RAB GTPase homolog C2A): enables, IPI with MYA2 PMID:18703495

Identifier: GO:0030742
Parent terms: is a protein binding
